Organism: Candidozyma auris
Source: Gene Ontology annotations
Aspect: biological process
Evidence codes: IEA electronic annotation

Genes annotated directly (1):
- B9J08_005410: acts upstream of or within, IEA

Further genes annotated to more specific terms (66):
- B9J08_000351
- B9J08_000587
- B9J08_000651
- B9J08_000855
- B9J08_000951
- B9J08_001068
- B9J08_001088
- B9J08_001137
- B9J08_001349
- B9J08_001434
- B9J08_001652
- B9J08_001667
- B9J08_001693
- B9J08_001706
- B9J08_001735
- B9J08_001754
- B9J08_001823
- B9J08_001972
- B9J08_002085
- B9J08_002103
- B9J08_002403
- B9J08_002580
- B9J08_002623
- B9J08_002639
- B9J08_002755
- B9J08_002827
- B9J08_002923
- B9J08_003080
- B9J08_003087
- B9J08_003288
- B9J08_003381
- B9J08_003478
- B9J08_003484
- B9J08_003554
- B9J08_003996
- B9J08_004070
- B9J08_004138
- B9J08_004262
- B9J08_004401
- B9J08_004403
- B9J08_004411
- B9J08_004512
- B9J08_004929
- B9J08_005119
- B9J08_005399
- CJI97_000038
- CJI97_000111
- CJI97_000873
- CJI97_000970
- CJI97_001324
- CJI97_001658
- CJI97_001921
- CJI97_002263
- CJI97_002264
- CJI97_003295
- CJI97_003320
- CJI97_003443
- CJI97_003444
- CJI97_003552
- CJI97_004027
- CJI97_004474
- CJI97_004698
- CJI97_004953
- CJI97_005228
- CJI97_005229
- RAD51 (recombinase RAD51)

GO term: protein-containing complex assembly
The aggregation, arrangement and bonding together of a set of macromolecules to form a protein-containing complex.
Identifier: GO:0065003
Synonyms: cellular protein complex assembly
Parent terms: is a cellular component assembly; is a protein-containing complex organization
Child terms with annotated genes: tubulin complex assembly (2); NADH dehydrogenase complex assembly (2); SCF complex assembly (1); cytochrome complex assembly (4); protein-RNA complex assembly (10); mitochondrial respiratory chain complex assembly (6); clathrin coat assembly (2); protein polymerization (11); protein complex oligomerization (2); kinetochore assembly (8); protein-DNA complex assembly (21); proton-transporting two-sector ATPase complex assembly (3); mitochondrial outer membrane translocase complex assembly (1); DNA repair complex assembly (1)
